# ascospore-type prospore nucleus

Organism: Schizosaccharomyces pombe
Source: Gene Ontology annotations
Aspect: cellular component
Evidence codes: IDA direct assay

Any nucleus that is part of a ascospore-type prospore.

Genes annotated directly (2):
- erh1 (protein erh1): is active in, IDA PMID:26942678
- mts4 (proteasome regulatory particle base subunit RPN1): is active in, IDA PMID:9822592

Identifier: GO:1905754
Synonyms: cell nucleus of ascospore-type prospore; nucleus of ascospore-type prospore
Parent terms: is a nucleus; part of ascospore-type prospore
